Organism: Arabidopsis thaliana
Source: AGRIS AtRegNet

Unconfirmed direct targets, activated, PMID 25265867 (1):
VND7

Transcription factor: PHB (AT2G34710)
